Organism: Homo sapiens
Source: Enrichr library Rummagene kinases
Set type: gene sets mined from supplementary tables of open-access papers
Resource: https://rummagene.com/

Genes (26):
BRDT, MAGEA1, MAGEA10, MAGEA11, MAGEA12, MAGEA2, MAGEA2B, MAGEA3, MAGEA4, MAGEA6, MAGEA8, MAGEA9, MAGEA9B, MAGEB1, MAGEB2, MAGEB4, MAGED1, MAGED2, MAGEE1, MORC2, MORC3, MORC4, SOX17, SOX2, SPA17,
TDRD1

Set: PMC4985348-bjc2016187x5.xlsx-A - CTA In GCC Cell lines-Unnamed 1 GUCY2C
Study: PMC4985348
